Organism: Rattus norvegicus
Source: Gene Ontology annotations
Aspect: molecular function
Evidence codes: IBA biological aspect of ancestor; IEA electronic annotation; ISO sequence orthology

Genes annotated directly (8):
- Adamtsl2 (ADAMTS-like 2): enables, IEA; ISO
- Adamtsl5 (ADAMTS-like 5): enables, ISO
- Ltbp1 (latent transforming growth factor beta binding protein 1): enables, IBA; ISO
- Ltbp2 (latent transforming growth factor beta binding protein 2): enables, IBA
- Mfap5: enables, ISO
- Polr2a (RNA polymerase II subunit A): enables, ISO
- Ttc27 (tetratricopeptide repeat domain 27): enables, IEA
- Vwa1 (von Willebrand factor A domain containing 1): enables, IEA; ISO

GO term: microfibril binding
Binding to a microfibril, any small fibril occurring in biological material.
Identifier: GO:0050436
Parent terms: is a extracellular matrix binding
